Organism: Homo sapiens
Source: Harmonizome dataset NURSA Protein Complexes
Set type: protein complex
Association: protein-protein complex associations by identification of protein in complex recovered using IP-MS
Measurement: protein complex by immuno-precipitation followed by mass spectrometry

Genes (134):
- IL37 (interleukin 37)
- CLINT1 (clathrin interactor 1)
- SQSTM1 (sequestosome 1)
- HSPA2 (heat shock protein family A (Hsp70) member 2)
- RUVBL2 (RuvB like AAA ATPase 2)
- EEF1E1 (eukaryotic translation elongation factor 1 epsilon 1)
- ZSWIM6 (zinc finger SWIM-type containing 6)
- TRIM21 (tripartite motif containing 21)
- ACTG2 (actin gamma 2, smooth muscle)
- DDB1 (damage specific DNA binding protein 1)
- TP53BP1 (tumor protein p53 binding protein 1)
- KIFC1 (kinesin family member C1)
- EEF1A1 (eukaryotic translation elongation factor 1 alpha 1)
- MARS1 (methionyl-tRNA synthetase 1)
- CUL5 (cullin 5)
- DCPH1 (damage control phosphatase 1)
- RAVER1 (ribonucleoprotein, PTB binding 1)
- CUL2 (cullin 2)
- QARS
- HSPA4L (heat shock protein family A (Hsp70) member 4 like)
- PCMT1 (protein-L-isoaspartate (D-aspartate) O-methyltransferase)
- EIF3B (eukaryotic translation initiation factor 3 subunit B)
- MAP7 (microtubule associated protein 7)
- AP3S2 (adaptor related protein complex 3 subunit sigma 2)
- MATR3 (matrin 3)
- HEATR5B (HEAT repeat containing 5B)
- EIF2S1 (eukaryotic translation initiation factor 2 subunit alpha)
- MAP3K15 (mitogen-activated protein kinase kinase kinase 15)
- TUBA3E (tubulin alpha 3e)
- NUCLEOLIN (nucleolin multifunctional protein)
- CUL4A (cullin 4A)
- CLASP2 (cytoplasmic linker associated protein 2)
- EEF1A2 (eukaryotic translation elongation factor 1 alpha 2)
- TUBB (tubulin beta class I)
- HSPA6 (heat shock protein family A (Hsp70) member 6)
- SDCCAG8 (SHH signaling and ciliogenesis regulator SDCCAG8)
- DIAPH3 (diaphanous related formin 3)
- DARS1 (aspartyl-tRNA synthetase 1)
- TCP1 (t-complex 1)
- EIF4G1 (eukaryotic translation initiation factor 4 gamma 1)
- EIF4ENIF1 (eukaryotic translation initiation factor 4E nuclear import factor 1)
- CLTC (clathrin heavy chain)
- HSP90AA1 (heat shock protein 90 alpha family class A member 1)
- FADD (Fas associated via death domain)
- GAPDH (glyceraldehyde-3-phosphate dehydrogenase)
- HSPA1L (heat shock protein family A (Hsp70) member 1 like)
- EEF1G (eukaryotic translation elongation factor 1 gamma)
- RARS1 (arginyl-tRNA synthetase 1)
- EIF3I (eukaryotic translation initiation factor 3 subunit I)
- TUBB2A (tubulin beta 2A class IIa)
- PRDX1 (peroxiredoxin 1)
- JMJD1C (jumonji domain containing 1C)
- HRNR (hornerin)
- PCBP1 (poly(rC) binding protein 1)
- ARAP2 (ArfGAP with RhoGAP domain, ankyrin repeat and PH domain 2)
- EPRS1 (glutamyl-prolyl-tRNA synthetase 1)
- DLAT (dihydrolipoamide S-acetyltransferase)
- AMOTL2 (angiomotin like 2)
- ZNF777 (zinc finger protein 777)
- VIM (vimentin)
- HNRNPM (heterogeneous nuclear ribonucleoprotein M)
- XPO1 (exportin 1)
- SON (SON DNA and RNA binding protein)
- TNS3 (tensin 3)
- TUBB7P (tubulin beta 7 pseudogene)
- PNMA1 (PNMA family member 1)
- BAG2 (BAG cochaperone 2)
- HSPA5 (heat shock protein family A (Hsp70) member 5)
- SAR1A (secretion associated Ras related GTPase 1A)
- RPLP0 (ribosomal protein lateral stalk subunit P0)
- EIF3C (eukaryotic translation initiation factor 3 subunit C)
- HSPA1B (heat shock protein family A (Hsp70) member 1B)
- ELMO3 (engulfment and cell motility 3)
- CKAP5 (cytoskeleton associated protein 5)
- PTPN13 (protein tyrosine phosphatase non-receptor type 13)
- PRKAR2A (protein kinase cAMP-dependent type II regulatory subunit alpha)
- EEF1D (eukaryotic translation elongation factor 1 delta)
- CLASP1 (cytoplasmic linker associated protein 1)
- KPNB1 (karyopherin subunit beta 1)
- AP3B1 (adaptor related protein complex 3 subunit beta 1)
- NCOR2 (nuclear receptor corepressor 2)
- VARS1 (valyl-tRNA synthetase 1)
- UBA52 (ubiquitin A-52 residue ribosomal protein fusion product 1)
- ERICH3 (glutamate rich 3)
- LARS1 (leucyl-tRNA synthetase 1)
- HNRNPU (heterogeneous nuclear ribonucleoprotein U)
- PLOD3 (procollagen-lysine,2-oxoglutarate 5-dioxygenase 3)
- HSPA4 (heat shock protein family A (Hsp70) member 4)
- GFPT2 (glutamine--fructose-6-phosphate transaminase 2)
- WNK1 (WNK lysine deficient protein kinase 1)
- C4B (complement C4B (Chido/Rodgers blood group))
- PKP3 (plakophilin 3)
- IQGAP1 (IQ motif containing GTPase activating protein 1)
- HSP90AB1 (heat shock protein 90 alpha family class B member 1)
- EIF4A2 (eukaryotic translation initiation factor 4A2)
- TUBB6 (tubulin beta 6 class V)
- HSPA8 (heat shock protein family A (Hsp70) member 8)
- PCMTD1 (protein-L-isoaspartate (D-aspartate) O-methyltransferase domain containing 1)
- CCDC186 (coiled-coil domain containing 186)
- CCT2 (chaperonin containing TCP1 subunit 2)
- CCAR2 (cell cycle and apoptosis regulator 2)
- HSPH1 (heat shock protein family H (Hsp110) member 1)
- IARS1 (isoleucyl-tRNA synthetase 1)
- N4BP1 (NEDD4 binding protein 1)
- HSPB1 (heat shock protein family B (small) member 1)
- WASHC5 (WASH complex subunit 5)
- ZGRF1 (zinc finger GRF-type containing 1)
- AIMP2 (aminoacyl tRNA synthetase complex interacting multifunctional protein 2)
- IYD (iodotyrosine deiodinase)
- RRBP1 (ribosome binding protein 1)
- FKBP15 (FKBP prolyl isomerase family member 15)
- BAIAP3 (BAI1 associated protein 3)
- MACF1 (microtubule actin crosslinking factor 1)
- DDX3Y (DEAD-box helicase 3 Y-linked)
- KARS1 (lysyl-tRNA synthetase 1)
- TAMM41 (TAM41 mitochondrial translocator assembly and maintenance homolog)
- KIF11 (kinesin family member 11)
- PABPC5 (poly(A) binding protein cytoplasmic 5)
- OVOL1 (ovo like transcriptional repressor 1)
- ELMO2 (engulfment and cell motility 2)
- PTH2R (parathyroid hormone 2 receptor)
- XIAP (X-linked inhibitor of apoptosis)
- TUBA1C (tubulin alpha 1c)
- ACTG1 (actin gamma 1)
- DOCK5 (dedicator of cytokinesis 5)
- CAPRIN1 (cell cycle associated protein 1)
- SYNRG (synergin gamma)
- AFTPH (aftiphilin)
- EIF3L (eukaryotic translation initiation factor 3 subunit L)
- DHX16 (DEAH-box helicase 16)
- TOP2A (DNA topoisomerase II alpha)
- DSP (desmoplakin)
- ARID4B (AT-rich interaction domain 4B)
- TUBB4B (tubulin beta 4B class IVb)

Gene set: BL2388 (CUL4A)
